# spinal cord dorsal/ventral patterning

Organism: Homo sapiens
Source: miEAA, miRPathDB GO Biological process mature

microRNAs (3):
hsa-miR-92a-2-5p hsa-miR-128-1-5p hsa-miR-128-2-5p
